Organism: Escherichia coli K-12
Source: Gene Ontology annotations
Aspect: biological process
Evidence codes: IBA biological aspect of ancestor; IDA direct assay; IEA electronic annotation; IMP mutant phenotype

Genes annotated directly (6):
- prfA (peptide chain release factor RF1): acts upstream of or within, IMP PMID:19019162; IMP PMID:6419024 | involved in, IEA
- prfC (peptide chain release factor RF3): acts upstream of or within, IDA PMID:12419223 | involved in, IEA; IBA
- prmC (protein-(glutamine-N(5)) methyltransferase): involved in, IMP PMID:11805295; IBA
- RF2: acts upstream of or within, IDA PMID:5233840 | involved in, IEA; IBA
- rplK (50S ribosomal subunit protein L11): acts upstream of or within, IMP PMID:16556224
- yafQ (ribosome-dependent mRNA interferase toxin YafQ): acts upstream of or within, IDA PMID:19210620 | involved in, IBA

Genes annotated directly: involved in, IEA (5):
- arfB (peptidyl-tRNA hydrolase, ribosome rescue factor)
- ettA
- frr (ribosome-recycling factor)
- ybiT (putative ATP-binding protein YbiT)
- yheS (putative ATP-binding protein YheS)

GO term: translational termination
The process resulting in the release of a polypeptide chain from the ribosome, usually in response to a termination codon (UAA, UAG, or UGA in the universal genetic code).
Identifier: GO:0006415
Synonyms: translation termination; translational complex disassembly
Parent terms: is a protein-containing complex disassembly; part of translation
Child terms with annotated genes: cytoplasmic translational termination (1)
